pre-miRNA processing
Homo sapiens, Harmonizome dataset GO Biological Process Annotations 2025

Any process involved in the conversion of a pre-microRNA transcript into a mature microRNA molecule. (Gene Ontology, GO_0031054)

Link: http://amigo.geneontology.org/amigo/term/GO:0031054
Set type: biological process
Association: gene-biological process associations from curated gene annotations
Measurement: association by literature curation

Genes (14):
ADAR, AGO1, AGO2, AGO3, AGO4, BCDIN3D, DICER1, DROSHA, LIN28A, LIN28B, PRKRA, TARBP2, TUT4, TUT7
